Relations of Homo sapiens CHTF18 in curated interaction databases, through Pathway Commons

CHTF18 interacts with ALDOB (BioGRID) [PMID 33961781]; AMOTL1 (HPRD) [PMID 16055720]; APEX1 (BioGRID) [PMID 28986522]; ARID1A (HPRD) [PMID 16055720]; BRD4 (BioGRID) [PMID 32416067]; BRD7 (BioGRID) [PMID 30940648]; CAD (HPRD) [PMID 16055720]; CBX5 (BioGRID) [PMID 36129980]; CCNF (BioGRID) [PMID 36114006]; CCT8L2 (BioGRID) [PMID 33961781]; CFDP1 (HPRD) [PMID 16055720]; CFTR (IntAct) [PMID 26618866, 36012204]; CHTF8 (BioGRID/HPRD) [PMID 12766176, 12930902, 33961781]; CIAO1 (BioGRID) [PMID 37689310]; CIB2 (BioGRID) [PMID 33961781]; CLASRP (BioGRID) [PMID 33961781]; CPSF1 (HPRD) [PMID 16055720]; CPSF6 (HPRD) [PMID 16055720]; CRK (IntAct/BioGRID) [PMID 25814554]; CTDP1 (IntAct/BioGRID) [PMID 31240132]; CXCR4 (BioGRID) [PMID 33961781]; D2HGDH (BioGRID) [PMID 33961781]; DCLRE1C (BioGRID) [PMID 33961781]; DCTN3 (BioGRID) [PMID 33961781]; DDX11 (BioGRID) [PMID 18499658].
CHTF18 interacts with DDX3X (HPRD) [PMID 16055720]; DERPC (HPRD) [PMID 12930902]; DHFR (BioGRID) [PMID 33961781]; DHX30 (HPRD) [PMID 16055720]; DIAPH1 (HPRD) [PMID 16055720]; DNAI2 (BioGRID) [PMID 33961781]; DSCC1 (IntAct/BioGRID/HPRD) [PMID 12766176, 12930902, 22939629, 26186194, 28514442, 33961781]; EEF1AKMT3 (BioGRID) [PMID 33961781]; EFTUD2 (BioGRID) [PMID 28515276]; EGLN3 (BioGRID) [PMID 26972000]; EP300 (BioGRID) [PMID 33742100]; EPRS1 (HPRD) [PMID 16055720]; ESR2 (BioGRID) [PMID 29509190]; FAM83H (IntAct/BioGRID) [PMID 26496610]; FANCA (BioGRID) [PMID 28215707]; GALNT9 (BioGRID) [PMID 33961781]; GNB2 (BioGRID) [PMID 37689310]; GSK3A (BioGRID) [PMID 27684187]; GSTM3 (BioGRID) [PMID 33961781]; HNRNPCL2 (BioGRID) [PMID 33961781]; HNRNPH1 (BioGRID) [PMID 26760575]; HNRNPK (HPRD) [PMID 16055720]; HNRNPL (HPRD) [PMID 16055720]; HNRNPU (HPRD) [PMID 16055720]; HSP90AA1 (BioGRID) [PMID 12930902].
CHTF18 interacts with HSPA4 (BioGRID) [PMID 12930902]; HSPA8 (BioGRID) [PMID 32687490]; HSPB8 (BioGRID) [PMID 33961781]; IMMP2L (IntAct/BioGRID) [PMID 31617661]; JAKMIP1 (BioGRID) [PMID 33961781]; LGI1 (BioGRID) [PMID 33961781]; LIG1 (BioGRID) [PMID 26344197]; MAGEA8 (BioGRID) [PMID 33961781]; MKI67 (IntAct/BioGRID) [PMID 26949251]; MYC (IntAct/BioGRID) [PMID 17314511, 29467282]; MYZAP (HPRD) [PMID 16055720]; NEDD4 (HPRD) [PMID 16055720]; NPAS1 (BioGRID) [PMID 33961781]; NPRL2 (BioGRID) [PMID 33961781]; NTRK1 (BioGRID) [PMID 25921289]; NUDT21 (HPRD) [PMID 16055720]; P4HA2 (IntAct/BioGRID) [PMID 28514442]; PCNA (BioGRID/HPRD) [PMID 12171929, 12766176, 24958773, 26344197, 35831314]; PHOSPHO1 (IntAct/BioGRID) [PMID 26186194, 28514442, 33961781]; PLBD1 (BioGRID) [PMID 33961781]; PLEKHA4 (BioGRID) [PMID 31091453]; PLEKHG7 (BioGRID) [PMID 33961781]; POLE (BioGRID) [PMID 32585006]; POLR2A (HPRD) [PMID 16055720]; POLR2B (HPRD) [PMID 16055720].
CHTF18 interacts with POLR2C (HPRD) [PMID 16055720]; POLR2E (HPRD) [PMID 16055720]; POLR2M (HPRD) [PMID 16055720]; POLR3A (HPRD) [PMID 16055720]; PPARD (BioGRID) [PMID 33961781]; PRPF8 (HPRD) [PMID 16055720]; PSG11 (BioGRID) [PMID 33961781]; QKI (BioGRID) [PMID 33961781]; RAD21 (BioGRID) [PMID 12930902]; RAPGEF2 (HPRD) [PMID 16055720]; RFC1 (BioGRID) [PMID 18245774]; RFC2 (BioGRID/HPRD) [PMID 12930902, 22939629]; RFC3 (BioGRID/HPRD) [PMID 12766176, 12930902]; RFC4 (IntAct/BioGRID/HPRD) [PMID 11486023, 12930902, 28514442, 33961781]; RFC5 (IntAct/BioGRID/HPRD) [PMID 12930902, 28514442, 33961781]; RFXANK (BioGRID) [PMID 33961781]; RPA1 (BioGRID) [PMID 24332808, 27723720]; RPA2 (BioGRID) [PMID 24332808]; RPA3 (BioGRID) [PMID 24332808]; RPAP2 (HPRD) [PMID 16055720]; RPAP3 (HPRD) [PMID 16055720]; RPS3A (HPRD) [PMID 16055720]; SENP3 (BioGRID) [PMID 33961781]; SIRT6 (BioGRID) [PMID 34244565]; SMARCC1 (HPRD) [PMID 16055720].
CHTF18 interacts with SMC1A (BioGRID) [PMID 12930902]; SNRNP40 (BioGRID) [PMID 37689310]; SRSF7 (HPRD) [PMID 16055720]; STAT3 (IntAct/BioGRID) [PMID 25814554]; THRAP3 (HPRD) [PMID 16055720]; TIPARP (BioGRID) [PMID 35439318]; TRIM35 (BioGRID) [PMID 33961781]; TRIM67 (BioGRID) [PMID 36215168]; UBXN6 (BioGRID) [PMID 33961781]; URI1 (HPRD) [PMID 16055720]; WBP2 (HPRD) [PMID 16055720]; XRCC3 (IntAct/BioGRID) [PMID 26496610]; YBX1 (HPRD) [PMID 16055720]; ZBTB38 (BioGRID) [PMID 29490077]; ZFYVE21 (BioGRID) [PMID 20890123]; ZNRD2 (BioGRID) [PMID 33961781]; ZUP1 (BioGRID) [PMID 29576527].
CHTF18 is in a complex with CHTF8 (CORUM) [PMID 12766176, 12930902, 17545166]; DDX11 (CORUM) [PMID 18499658]; DSCC1 (CORUM) [PMID 12766176, 12930902, 17545166, 18499658]; ESCO1 (CORUM) [PMID 18499658]; PCNA (CORUM) [PMID 12171929, 18499658]; POLH (CORUM) [PMID 17545166]; RFC2 (CORUM) [PMID 12171929, 12930902, 17545166]; RFC3 (CORUM) [PMID 12171929, 12766176, 12930902, 17545166]; RFC4 (CORUM) [PMID 12171929, 12930902, 17545166]; RFC5 (CORUM) [PMID 12171929, 12930902, 17545166]; WDHD1 (CORUM) [PMID 18499658].